Gene list: MYOD1
Organism: Homo sapiens
Source: Harmonizome dataset ENCODE Transcription Factor Targets (part 2 of 2)
Set type: transcription factor
Association: target gene-transcription factor associations by binding of transcription factor near transcription start site of gene
Measurement: transcription factor DNA-binding by ChIP-seq
myogenic differentiation 1. This gene encodes a nuclear protein that belongs to the basic helix-loop-helix family of transcription factors and the myogenic factors subfamily. It regulates muscle cell differentiation by inducing cell cycle arrest, a prerequisite for myogenic initiation. The protein is also involved in muscle regeneration. It activates its own transcription which may stabilize commitment to myogenesis. [provided by RefSeq, Jul 2008] (NCBI Entrez Gene Database, 4654)
Link: http://www.ncbi.nlm.nih.gov/gene/4654

Genes, continued:
SNAI2, IER3, ITPRIP, RRP15, HRC, TRERF1, PTOV1, ATF7IP, RRAGD, PIGM, UFSP1, MED21, PHLDB3, GALNS, MAP6D1, GPR107, KCTD15, MARS2, TMEM40, ATF1, PRORP, MGAT4B, COL1A2, CRYL1, HMGB1,
DISP2, COQ9, NOD2, GRSF1, NRBF2, PBRM1, SYDE2, DUSP10, BCL9L, CCDC166, MAP4, CHD1, JAG1, PMPCA, CENPI, TXNDC16, HPS6, AMD1, SNORA2C, MAPT, FAM162A, ARSB, HES6, FBXO17, NEMP2,
TNNC1, MEMO1, DHX32, ALMS1, GLB1, PITPNB, COMMD7, ANO7, RGMB, LIMK2, MAP4K4, MID1IP1, KCTD21, TSPAN4, TRIR, SGPP1, ZFHX3, HSPB3, PTK2, TUBD1, PLA2G5, LYRM4, TMEM150A, TDRD3, AREG,
IBTK, P2RX1, CD276, FGFR3, NISCH, NTAN1, BICDL2, RASGEF1A, ITGB1, ADPRHL1, ADAM15, TM2D3, WDTC1, JUN, TMBIM4, AHI1, SH2D3C, MMD, COQ2, CD109, CAST, ZSWIM7, AP5S1, H3-3B, SUCLG1,
KCTD20, MIR148A, PTK7, LPP, AKNA, RAB5B, ENTR1, PCDH7, CCNY, IFRD1, BRD7, PPP2R3C, CELF1, PRSS8, EGLN3, HABP4, CLDN5, WDR18, SGK2, ZBTB2, YWHAB, ITGB7, UPP1, SCGB1C1, ENC1,
SOCS5, BCL2, QPCTL, ETV4, P2RX5, RFFL, SMYD4, ADPGK, GPR153, HSPA12A, OTUD1, HIVEP2, RPP38, E2F3, MATN2, JAM2, ADAP2, CLCC1, TUBA1B, SRPK1, PARD6B, TIGD3, DPY19L3, CERT1, TPGS2,
ATP23, UBE2G2, PHF20, C15orf40, MIDN, PDE8A, RXFP4, HS6ST1, FUNDC2, CHSY3, POLR1G, TUSC1, MTSS2, MXD4, SVIL, MAPRE1, ARHGAP26, TXLNB, HMBOX1, GALNT6, FNDC3B, PRKN, YRDC, MORC3, GPC1,
TTN, QRFP, CEBPB, NOL4, TTC3, SNORA44, FBXO21, TMEM131L, CPEB3, YTHDF3, MON1B, LMTK2, DGKA, ARID1B, BIRC6, SLC25A42, UBQLN4, ARL4A, KRTAP16-1, NAA30, PMF1, DLG1, HSPB1, CD82, MTFR1,
SFT2D2, FBP2, ADGRG2, GIPC1, BIRC5, PIAS3, RXRG, NARS2, BANF1, AEBP2, CHCHD1, PITHD1, CITED2, MIR27A, ZFC3H1, ARVCF, RNF39, CARNMT1, RAB6A, FDX2, ACTA1, BRICD5, ARHGEF3, USP43, FASTK,
ZBTB9, TSR1, GPAM, CUX1, SPG21, RASGEF1B, TEF, CPEB2, TOR1AIP1, ADAMTS1, POLR2L, JPH1, MIR148B, COL8A1, TMEM167A, ZZZ3, MOGS, SH3GLB2, AGGF1, MYL12B, THAP11, METAP1, ARGLU1, MFAP3L, COQ4,
ATXN2, USP20, ARK2N, CYGB, AGTRAP, MIRLET7I, MICOS10, PDLIM3, ITGB4, BLTP1, THAP1, CKS2, PEG3, BCL7C, NOL3, HDGF, PLCL2, GADD45B, GET4, NFIC, TSLIG3A, SRXN1, USP53, PTPN23, CBLB,
LSM12, FBXO22, FILIP1, LSM4, TFF3, IRF2BP1, MANBA, KRTAP1-4, MATK, RBM34, BCAP29, PARM1, BACH1, ADAM8, MIOS, OTOP2, GAK, KLK15, SPP1, ZNF707, SLC35A2, ATG16L2, OSBPL8, REEP2, GNAQ,
NPAT, FBXO4, MIR135B, LOC100505841, PKHD1, MECP2, NUDT19, EVI2A, FAM133B, ING2, TBX18, HS3ST3B1, C16orf90, ANGPTL4, DPP3, CCN2, MERTK, SBK3, ICAM4, UBALD1, GFRA1, FEM1B, PRTG, CDC73, PGRMC2,
COX7A2L, COX6A2, HTRA1, IFITM3, USP12, RPP25, WWP1, CYP1B1, SOX11, HMGN1, BRD2, MAP1S, CTCF, POLR3G, AP1G1, STIM2, IFI27L1, CD300A, HACD1, TEAD1, BCL7A, STX7, DYRK3, RALBP1, GLTP,
KRT13, ATP6AP2, DMXL1, SNTB1, GPR39, CD9, KLHL31, STON1, PDGFA, BCAR3, SRSF4, GARIN2, CCN1, CRH, NFX1, NDST4, TENM4, GABPB2, MC4R, SMARCC1, P3H2, ZFYVE27, FLOT1, RASSF7, RTN4,
CACNA1S, KIAA0513, LRRC10B, TTC4, RASAL2, ATP1B3, MYSM1, H2AZ1, ABCG2, PLPP7, HSF2, NENF, THNSL1, SIM2, CGRRF1, URI1, MIR2861, MDC1, GSTM1, POLR3GL, ZDHHC8, PRRX2, ST3GAL5, RND3, DTX4,
UBE2E1, FBXO9, PTPN4, KIF1A, RFX3, ARID5A, DCLK1, MYPN, HSDL1, ID1, ERBB3, FAHD2A, TNNI2, SYT13, NUB1, UBE2E3, N4BP3, NRCAM, SLC12A2, KIAA1328, JAK2, MAP3K11, MALT1, DHX33, RPL15,
FEM1C, SUSD3, SOCS2, PABPN1L, ZDHHC21, MFSD2A, CSDC2, UCP2, MCAM, PIP4P1, LIMA1, SNTB2, TMEM214, KANK2, IGFBP6, CATSPERG, MTF2, MAP4K5, OMD, ZIC1, PPIF, PEDS1, F2RL2, HS3ST3A1, HIF1A,
KIF1B, CSRP1, NRAP, SDF2L1, CAPNS1, DIXDC1, NACA, CCDC71L, SSBP4, SYPL2, SYVN1, NDUFAF8, NAB2, CARF, HEG1, RSAD2, ZFPM1, ABHD14B, ZC3H7A, LORICRIN, MRO, WRAP73, SEPTIN10, SIAH2, XIRP1,
RHOA, AVPR1A, MORC4, MYOM2, MS4A18, SIX5, SEPTIN4, SPAG5, DNAH2, CDK5R1, WDR13, CAPZB, BTBD10, JDP2, IP6K3, DNMT3A, RALGPS2, KIAA0319L, TRIM44, ANP32B, GPM6B, LRRC47, TMEM129, ST3GAL1, SYNE3,
CDC42EP1, FEM1A, CIAPIN1, KLHL41, SLC39A13, GUCY2GP, TIPE1, ARF1, ZBTB12, TRIM25, ERI3, RYR1, CASKIN2, ARHGAP18, AHSA2P, ZNF746, TOP2B, ANKRD44, CBX8, PEF1, TBX10, FERMT2, SLC44A4, CRYM, EIF3E,
GET1, MAPKAPK2, ATP6V0E2, PTN, GPRC5B, MACROH2A1, MIR206, DIP2B, LRRC8B, SLC25A10, E2F5, TMOD1, DBP, ARF3, NHLRC2, BBIP1, MPRIP, C5orf24, STX8, ACD, EPHB2, KCNB1, PNMT, CYP8B1, NUMBL,
SOCS6, CHST11, MOB2, IRF3, STX2, COBLL1, GDF1, RUBCN, PPP3R1, EDEM1, AIG1, KITLG, PRCP, ISLR2, JMJD1C, EHD4, FAM78A, MIR5100, CCDC25, PARP3, ERN1, KRTAP9-3, PTPRM, CWC25, GNAI1,
OPTC, AP1M1, KLHL8, ALDH4A1, BNIP3L, SHISA4, NPTXR, MCTP1, JOSD1, CYB5B, MSS51, SPIN1, TRIM39, EFNB2, KRTAP4-7, SFSWAP, GFRA4, HAPLN4, MACROD2, DLG5, CAMK2G, SRSF2, ORAI1, ADK, STRN,
ARRB2, DOCK6, C1GALT1, LCTL, ST6GALNAC4, CLSTN3, ADRM1, PCYOX1L, POLG2, CACUL1, SESTD1, TNFRSF1A, NEIL1, CDK2, PLA2G15, FZD9, MIR1306, EMP3, TCF25, NFKB2, GINS1, CAVIN4, TMIE, RUFY4, RCAN3,
NAA25, CPSF6, TWSG1, ARRDC1, AGO2, NSUN6, CHSY1, CISD3, ZNF397, CDK5RAP1, TBK1, PARP16, MYOZ2, TLCD1, ERLIN1, TRHDE, PLEKHF2, LRRC25, ZNF605, ZNF780A, MEOX1, TCTA, FAM20C, SMG6, SGSM3,
DRC12, SH3RF3, IDH1, EHBP1L1, IDH2, BEND3, MLX, CDPF1, APLN, MEF2A, LIX1L, NNT, NEO1, FGF9, LAT2, EARS2, DNAJB13, NOL7, IDNK, DYSF, TAC4, GSDMD, EIF2B4, CCNO, EGR2,
RNF187, ING1, TJP1, SELENON, KRTAP4-8, ADAM18, ERLIN2, CEP170B, ZNF697, ABHD6, FADS3, CATSPER2, ERCC1, THAP2, ZNF91, LPIN1, AARSD1, ADSL, GNB5, PPM1E, CHRND, COLGALT1, HABP2, SQSTM1, PDGFB,
MAML3, CSF2, SH2B1, TBX15, COMP, ZNF687, DUSP1, LPIN3, MCRIP2, CMTR2, REPIN1, FBXL4, PLEKHB1, AVPI1, RAD51AP1, DBN1, SLC27A1, SYNGR1, JUND, ELOVL7, USP10, WASF1, CHD4, TLE5, TLE1,
SEMA7A, FAM3C, AP5B1, WDR26, HOXA3, GSE1, ADCY8, SPEN, SHPRH, PRKACA, RBM3, SLC4A2, CMTM7, DGKE, NUDT8, PPAN, COPG2, MAPRE3, MIR18A, TMEM256, TKFC, MAGED1, DUOX2, TMEM161A, RUNX1,
ARHGDIG, TMEM80, HES1, MYH7, EDEM2, ADD3, CCNI, FAM168A, ELL2, SUGP2, COL12A1, QPCT, IRS2, SPRY1, MYMK, CMAS, RPL14, ZHX2, RALA, KLHL20, CCND3, SLC6A17, USO1, CDK5RAP2, FAM50A,
SEC31A, C2orf69, ABCC9, MFAP1, NMRK2, STUB1, P3H4, TXN2, NXN, DHCR24, ALG5, NAPA, NWD1, PAG1, NHEJ1, PIGP, TFB1M, DNAJC16, FRMPD1, C11orf68, LRRC8D, ADORA2B, CST6, DGCR2, BLNK,
LMBR1L, GUSB, CDCA2, EXOSC8, C9orf40, SHISA2, TRAPPC3, MAN2A1, OXSM, TMC8, GALNT7, TCF12, DFFB, PYCR1, BAZ1B, FHL1, FDFT1, C19orf67, FTL, FAM221A, PHF12, SLC25A28, ZNF395, ANAPC4, TNNT3,
CAVIN2, SELENOF, SNAI1, GFI1, QKI, NDFIP2, RWDD4, ANKRD2, MIR23A, TPBG, PDP1, BRD4, JAG2, GTF2IRD2, UHMK1, YME1L1, ITGA3, ATXN1, CDC42SE2, CACNG1, FRMD6, ASAH1, UBE3D, ARHGEF10L, CRYAB,
SEMA6A, NR2F1, XRCC1, WFS1, TGFBRAP1, C1orf74, SH3BP2, SNORD2, PHLDA3, DEPDC7, TMEM164, MBTPS1, ARL6IP5, TRIM41, CHST15, PHF2, GRHL1, ZBTB10, ZMYM2, TSPAN17, MORF4L1, PDK3, ADAMTS4, SOX12, MTMR6,
AP1S2, FNTB, GCDH, TPM4, POU2AF1, IGSF11, CBX4, DHRS3, MAP1B, JUP, THRA, SPNS2, STOML2, CCDC162P, TSC22D2, HEATR5A, SNORA16A, DNAAF5, NRF1, SLC2A5, DLL1, VASH2, TMSB4X, CLDN11, YBX3,
MIR191, PTBP2, ABCB4, GPATCH8, TUBB6, LRRN4, NME1, LTBP2, RBMS1, SGTB, PHF1, CNIH3, SYT12, PTPN14, KPNB1, KMT2C, KDM1A, RIMBP3, NMT2, DOCK10, ZNRF2, ABI1, MIR365A, KLHDC8A, POLI,
SLC68A1, CALML4, ARHGAP39, MIR574, SNORA61, LDAF1, NLN, EXO5, OTUD4, OBI1, OSBPL2, TRPC2, CTNNB1, PKD1, VWA1, PPP1R12A, GTPBP2, ANXA9, AP4S1, STYX, CGGBP1, RPS10, MED17, FAM110A, DGKD,
EXOC6, PPP2R3A, KCNH2, HDAC11, SAMD1, RIN1, CELF6, SPPL3, FTH1, UCHL5, TEN1, SPAST, COQ8A, PPP6R2, MMP28, ZNF48, NAP1L1, PHAF1, ACO1, SLCO3A1, MRPL48, EIF4A2, CLIC1, TRPV3, SIAH1,
HMGCR, FOS, N4BP2, PDLIM5, COLQ, PLSCR3, ANKIB1, FAM53C, PPP3CC, FADD, KMT2B, IKZF1, NHLRC1, SLC7A11, DMP1, GDF11, GGA1, BICDL1, ABL2, ASAP1, FMNL1, SH3KBP1, EPOR, STK25, ENDOG,
L2HGDH, PLA2G4B, GNL3, ZNF341, TMEM79, FAM171A1, BET1L, HECTD1, RPL36, OTOA, EYA1, CEP350, PSTPIP2, CCDC187, KRT9, FZD5, WDR7, LRTOMT, MIR17, ASS1, LRRC39, ZBTB42, PPP1R18, MKNK2, BNC2,
ARSJ, TMEM9B, MRPL52, SH2D4B, SERPINA6, TNC, TPI1, SRF, BBLN, UBP1, FAF1, CYCS, TTC33, AUP1, TNIP1, LIPT2, THSD7A, ACHE, DEMA1, BLOC1S1, SYT3, PTBP1, ASAP2, PTBP3, CHD9,
PSMD3, LRTM2, KRTAP4-9, ENTPD4, CIPC, BTBD19, IVNS1ABP, ZNF787, ARMC5, HIPK2, TTK, TRMT61B, KRTAP1-3, ZNF827, DUSP23, RPS19, LRRFIP1, CRIP1, TUBA8, SPATA32, HOMER1, DLAT, TJAP1, ZNF226, FSCN1,
ATF4, BECN1, CD63, IFT22, PAK2, PEX14, NKAIN3, MAN1A1, CAPZA2, TNS1, FOXN2, ANKRD22, AFMID, USF2, MUC5B, NDUFS5, DUSP3, PURA, WNT11, UCN, MTMR10, SERPINF1, SNHG5, ITM2B, PRSS23,
MRM1, GYG1, NAA40, MGME1, RIOK3, TXNDC12, E2F1, ABHD13, ETFRF1, IGFN1, KRTAP1-5, MIR762, JTB, PRR5, CFL1, CEBPA, FOXF2, DNAAF1, MIR190A, TLK2, GPCPD1, PRMT2IP, INTS15, MYH4, TNNT1,
ANKHD1, SLC27A3, HLA-DMA, FOXO1, PXDN, RRP9, PIGZ, DNM1L, ANTXR2, YTHDF2, CCT7, PHTF2, SLC16A3, STK40, STX4, NBL1, ARFGEF1, PSIP1, KCNJ2, DNAJA1, FGFBP3, NCOA1, AZIN1, SEC16B, TMEM168,
WWP2, SOD2, EIF1AD, SOAT1, ACOT7, TBC1D1, ZNF483, TOR1A, INPP5F, TUBB4B, SETD1A, AKR1B1, LRRC75B, DTNA, METTL22, CASC3, COX5A, FRK, NINJ1, BHLHE40, FAM117B, ZFP14, LRRC4C, PDK4, KIFC3,
SKOR1, VPS8, TULP4, KRTAP10-7, SNAI3, UQCRFS1, UIMC1, ANGPTL2, KDM3A, MPP4, DEPP1, HINT3, IRAK3, PSEN2, TPM3, ADAMTSL2, GPT2, SLC2A4, LGALS3, CASP2, BMPR1A, CCDC9B, B3GNT7, PDE1C, VPS37A,
ABCB8, MYH3, B3GALNT1, RYR3, TFIP11, DHX16, TPH2, UNC45B, SPARC, CCDC50, MINDY1, BAX, PCMT1, EPCIP, ELOVL5, PIP4K2A, GAMT, FKBP10, LRRC7, TTC19, ZFAND4, FBXO36, DTNBP1, FARS2, SPAG9,
AKAP13, RGS11, MTUS1, ARL14EPL, CAVIN3, DNAL1, GPBP1, AGBL3, RBM6, DEF6, WBP4, KLHL23, CCNQP1, PLD6, RHOBTB1, EVI2B, COXFA4L2, CALCOCO1, RHOBTB2, GALK1, GLRB, ANKRD9, HSD17B14, CLCN4, SAAL1,
AKNAD1, PDLIM2, XPNPEP1, FN3K, ZNF106, TXNDC5, RCOR1, MAN2B2, EMID1, CEP68, ATP1A2, ARID5B, H4C14, KLHDC3, IPO4, CHID1, DLEU2, ZDHHC15, INSL6, WWC2, IDH3A, RAB22A, HSP90AA1, MAP3K12, PIP4K2C,
LETM1, LGR4, MLYCD, ARV1, ELF1, HERPUD2, AKAP10, CAMK2B, FAM131C, BLTP2, GGT7, UROS, DEDD2, HNRNPL, PSMG4, TMEM231, MYLK2, UTP23, LIG4, AP3M2, FA2H, AGAP1, PPIB, PATE1, ANXA5,
HS1BP3, ZNF503, PBX2, PCOLCE, SAMD8, HLF, KRTCAP2, GKAP1, MSMO1, ACSL3, LAMP1, NFKBIL1, MASTL, NR2C1, UPRT, CRBN, TPM1, SEMA3C, RDH5, KLF16, KATNBL1, CTSZ, ARFGEF2, NUP85, PRRC1,
DNAJA2, CITED1, C2orf76, NFAT5, BTBD8, TMEM170B, ARHGEF4, LMOD3, PLEKHB2, ZNF451, TCEAL7, HINT2, SLC7A2, WDR62, CCNJ, SLC25A15, NCKIPSD, VCPKMT, ENY2, GPR25, ABHD8, KLHL15, ZBTB49, USP1, DNLZ,
PPM1A, MPHOSPH6, TRIAP1, MTA1, PCIF1, C11orf86, USB1, CTNNA1, MTERF4, VCF1, TRIM2, BCAT2, PLEKHA1, MAP3K10, PROB1, HAPSTR1, MEIG1, ADI1, SLC48A1, TUBA4A, CREB3L1, MSLN, SLC35E2A, ZNF219, TRIP12,
RO60, PTPN21, MRPL44, NEBL, AFAP1L1, CTIF, GPD1L, EXOSC7, PLEKHA3, MOB4, CENPW, SCX, PACSIN1, RAPH1, RERE, NPTX1, DMPK, NKTR, CUTC, ST13, ATG9B, FKBP1A, ZC3HAV1L, RNF138, CEP131,
TRAPPC2L, GNE, ZNF598, ATP6V1C1, ARMCX1, DDIAS, IL21R, LGALS1, CFAP52, MAPK12, GAA, METTL6, ERCC3, EHMT2, UBTD1, TRIM37, CTBP2, RNF11, CCN4, HOXC10, PADI6, UTP14C, DGAT1, FAM167B, DNAJC12,
SLC25A32, ITSN2, ZC3H14, RBM38, NDST1, C12orf42, ZNF93, MYEF2, TNPO1, SEMA3F, DDB1, AJM1, DHRS7C, UBE2J2, IQCC, PHC2, STAT5A, PPP1R9B, MISO1, CDV3, KCTD9, TEPSIN, LGALS12, AP3M1, SLC37A2,
RNF149, SERTAD1, ANKRD1, TMEM91, KIAA1549, FAM8A1, BTBD7, LDLRAP1, KCNIP2, NIN, FUT8, SACK1H, C17orf58, HGFAC, ACAD11, WDR33, FOXQ1, PRPF39, MTMR4, EIF3C, TMEM120B, SNRPD2, FST, MICAL1, FYN,
DARS1, RTCA, MYO9B, UBE2I, NHLRC3, ADAMTS17, ZNF326, TUBA1C, ARHGAP12, ST7L, SUCLA2, EPG5, SNX5, PUM2, NREP, USP14, STX12, WIZ, CEP295, STOML1, AMMECR1L, HTRA2, CYFIP2, CFAP58, CIRBP,
TXNDC11, TXNDC15, FGF21, AUH, KCNK4, IL17B, OXSR1, THRSP, MYOD1, ATG4B, NCKAP1, HPS1, CBR3, COL5A3, ASTL, POLL, NFIX, HECTD3, GPD1, CMIP, DIABLO, CRELD1, SNORD45C, COL18A1, RCC2,
ARHGAP17, AMPD2, PSMA3, PFDN2, KAT2B, DENND4B, RPL7, PADI2, TNNC2, H2AC20, P2RX4, TACC1, HEXD, HIGD1C, G3BP1, EXOSC9, TMEM39B, DAND5, EPB41L4A, POLD4, EPS8L2, HCRTR1, PLCXD1, MKS1, ATMIN,
NTN1, IFNAR2, RAB11A, NIT1, ARHGDIB, FZD1, DRC10, PGAM2, TOP6BL, ANKRD40, DPYSL2, SREBF2, PACRG, CPQ, RGS2, FMNL3, DYRK1B, AZI2, RMND1, FBXL14, VANGL2, TOMM40L, RNF217, STON2, GLI3,
C1GALT1C1, FAM171B, CDKL2, CNNM3, SNAPIN, LSM14B, PARP4, AFG3L1P, MAPK6, CENPU, RNF139, LARP1, DOK7, FBXL15, ADARB1, CRYZL1, CEP72, SEC14L2, SMARCA4, KLF9, EIF4G1, TMEM109, THOP1, LAMB3, PARP8,
NXNL1, HSPA4L, EID1, TEX14, DYNC1LI1, RAB31, ASF1B, MIR486-1, BICRA, LMLN, FAM89B, PLEKHH2, PPP4R2, UTP15, H6PD, NCALD, SLC30A5, LOXL3, GTF2A1, KLHL34, SLC17A7, PARD6A, PHKA1, SEC11C, KRT8,
MIDEAS, ARMC6, ZNRF3, SPART, SLC27A4, LOX, KCNH1, FAM241A, CAAP1, CDC42BPA, FAM53A, YIF1B, STARD5, MYL6B, SLC30A1, FARP2, CBX7, PSEN1, TELO2, GPRC5C, GPR20, FYTTD1, MBD3, GSTM5, CAV3,
SEPTIN1, F2, PON2, GRTP1, PTGR3, AGAP3, ZNFX1, TOB2, POP4, TRMT44, ENO3, TADA3, SPG11, VKORC1, HMGN2, ZNF526, BPI, GRAMD1B, FOXM1, FBLN2, INO80, CHCHD10, POLD1, GZF1, ITSN1,
SPRY2, SPIRE1, PRPSAP1, VWC2, KHDRBS1, POFUT1, PRR7, GAS2, KBTBD12, LSP1, OSTM1, CDK5R2, TECPR1, BAG2, B3GNT1, REXO2, BAALC, MRPS6, LRP10, MORN5, ALDH3B1, GAS1, UBE2D3, PRAG1, UBE2E2,
TNFSF15, IPO9, CERS3, MSH6, TSLIG2, ABHD16B, ZFP28, SLC38A9, B4GALT5, DMAC2L, SLC25A23, METTL14, FBL, DUSP13B, IGFBP7, UBE3A, TLE4, DHRS9, CD2AP, ASCC2, CACNG6, PREP, NBN, NANOS1, PHIP,
GNB2, CXCR4, STAU2, SNX3, AGPAT5, PDXP, RBM20, NOTCH1, ANKRD49, RNF182, LEF1, ESCO1, NLRC3, PCF11, TRIT1, TSPAN12, H19, YWHAH, GTF2E2, KCTD6, SLC30A3, PRKCD, TAFAZZIN, SCAPER, CDC42SE1,
CD7, KDELR3, PPP1R3E, TMEM171, COL24A1, KAT8, SCG5, PKIA, MARK4, STRIP2, DDAH1, DORIP1, AMIGO1, MSI2, MANF, UBE2V1, SGMS1, HSD11B2, DNAI7, CDC42BPG, CLIP1, FAAP100, CDSN, NKAIN1, CCNB1,
TMEM106B, SYNM, RNF185, NCAM1, ESYT1, LGALS4, EPHB3, TLE2, LBH, GMPPB, SEC24A, PDGFC, OMP, LRP12, ANXA6, ZC3H12A, GIGYF2, MBD2, RNF145, COMMD5, KCNN4, IER5L, TPCN1, EHD1, DNAJB12,
MTHFD2L, DGAT2, BRAF, BET1, ERCC4, MYH7B, AAMDC, RASSF8, AHDC1, IL17C, MAFK, SPRED2, DNALI1, ZFP1, FCMR, SMIM20, AFAP1L2, LRRC30, MTF1, HSPG2, IRX5, CLINT1, SNX8, WASHC1, DUOXA2,
PRLR, MAP3K5, PNPLA8, BMF, STK38L, ACTC1, TMX4, PYCARD, SLC12A8, YWHAQ, PRMT3, BMP8A, SLC22A23, ATP5MC2, RETREG2, SHLD2, KCNK13, SLC30A9, EPDR1, DIO1, APBB2, VPS26C, ARHGEF2, ZCCHC24, CRIP2,
PPT1, NCK1, ADSS2, RPS6KB1, GDI1, CLTB, RPL35, SOBP, BCAS2, TIPARP, RTKN, SLC71A1, PHF10, SIL1, NRTN, TPD52, CRTC1, SSC5D, TNIK, LIN37, MRI1, ZC3H12C, MFGE8, RNF121, WNT4,
B4GALT4, ASB7, GABRB2, ATP6V0D1, YTHDF1, RHBDD1, SPOP, TMEM134, CUL7, NUTF2, SYNC, HSD17B13, CTDSPL, ZNF319, HSPB7, D2HGDH, TNFRSF12A, SMAP1, HPN, EXOSC10, WDR12, AURKA, TEC, RABGGTB, PTPRS,
HMGA1, OXR1, AKT2, ATP6V1G2, CCDC126, TPPP3, PICALM, GNA12, POU2F1, HID1, EPC1, SPRYD7, RCN1, LLPH, PPARD, ENTPD1, ANAPC2, IGFBP2, TENT5C, ELMOD2, GALNT1, AVIL, IRS1, PTTG1IP, H2AZ2,
ZDHHC1, SNN, TCN2, PLCD1, LRATD1, CTHRC1, DNAJC19, RHOD, RYBP, TOMM20, ENOPH1, MRPL49, IL5, CPED1, DDOST, IRX3, UBE2D1, NAPEPLD, SIK1, SH2D4A, CDC6, TXNRD1, RRBP1, SLC12A7, DENND10,
SERTAD3, ASPH, LDB1, RAB2B, WIPI1, DNAJB1, PSMD6, XRCC4, MAP3K6, SSX2IP, MMRN2, AFDN, FAM171A2, VASN, MCRIP1, SZRD1, ZFAND3, CAB39, RAPSN, GJA4, CHORDC1, ZMIZ2, KY, CYB5R3, ZNF710,
ARFIP1, DNAJC14, CALY, SCN1B, SNX30, SEC24D, DNAJC5, PIEZO1, STRN3, SRSF3, LDLRAD3, POGZ, SPRED1, DALRD3, MYO1A, STMN2, MYH1, MRPS17, NCDN, VBP1, COG7, TXN, RIC8A, USP49, NRARP,
SPRR1A, ELMO2, IGF1R, FAM114A1, HINFP, CDC14A, CGNL1, LANCL1, ARC, KLC1, NBEAL2, MRPS31, MAFA, TMCC1, DEPTOR, PKNOX2, PIM1, SFR1, GADD45G, NDUFA8, HNRNPDL, SOWAHC, CARHSP1, ADSS1, DAPK2,
PDIA5, RAP2B, TSPAN5, PNRC2, SLC11A2, GGA2, RCOR2, ITPRID2, TMEM87B, RPS18, PRODH, VEZF1, TMEM52B, SHISA5, IL17D, CEP70, PLCD3, STAU1, RCCD1, NAA50, LAMTOR2, SP3, NAA15, UCP3, WRNIP1,
SEPTIN7, INSIG1, PACSIN2, UST, GSAP, NOP14, DBI, WNT1, DPP9, BTBD17, CRYBG1, OSBPL3, ENAH, MDFIC, SNHG6, PDZRN3, ZNF354B, ZC2HC1C, CDC25A, CHCHD7, TBL1XR1, GLIS2, MYADML2, TAF6L, PLA2R1,
STYXL2, SMAD3, WDFY3, PC, SSH1, CC2D1B, SRGAP3, PFN1, PLXNA1, GHRL, USP28, CACFD1, MED28, ASPDH, CORO2B, PSAT1, RBM4B, GSK3B, HSF4, RBM45, NUDT16, P2RX6, SLC19A1, MRPL1, CDC34,
SAMD4A, KLF3, COL6A2, IPO13, TMED9, NDFIP1, ZBP1, UCK2, GALNT18, TOB1, MAN2A2, ABHD1, PRKCB, MBLAC2, POPDC2, ARHGAP24, RELA, DENND2B, PKP2, TLE3, MIR210, ZEB1, CABP1, RFX4, UBA3,
CD81, SKIL, PRM3, UNC119, PLCB4, MLLT11, SELP, SPG7, ENOX1, CRYBB1, PRDM5, FCHSD2, SLC37A3, LATS2, NGLY1, SRRM2, AKAP9, SIRAL1, SH3PXD2B, SCN3B, TMEM170A, SF3A3, MRPL23, VPS52, FDPS,
TBC1D7, ASPN, FAM193B, KRIT1, ACTMAP, MRPL30, CD55, STC2, MARCHF7, COX4I1, CDH13, RGS14, HCN3, VTI1B, PPAT, ZNF280D, CDK7, YPEL4, KCNK5, ABCA8, SERPINB1, CCDC69, LIMS1, NSG2, ABT1,
POU4F1, DCPS, HSPB8, CHD1L, AFF4, C15orf62, PSD, ARHGEF40, RAB3A, CNST, ZNF593, PIAS2, SYNRG, ZFAT, SORT1, SLC2A13, TRIM47, SDC4, SCIMP, ZFP3, KRT80, ZRANB3, ANKS1A, LMO4, CHRNE,
LPCAT4, SAP30, SRC, CHRNG, SHOC2, CHAD, HECW2, ANKRD50, GATC
